# PMC7566571-supp 075176.120 Supplemental Tables.xlsx-Supplemental Table S9-Down In OE HAC And Down In MSC Chond 2

Organism: Homo sapiens
Source: Enrichr library Rummagene signatures
Set type: gene sets mined from supplementary tables of open-access papers
Resource: https://rummagene.com/

Labelled down (18):
- PLEKHF1 (pleckstrin homology and FYVE domain containing 1)
- TAP1 (transporter 1, ATP binding cassette subfamily B member)
- IFIT1 (interferon induced protein with tetratricopeptide repeats 1)
- ISG15 (ISG15 ubiquitin like modifier)
- NFKBIZ (NFKB inhibitor zeta)
- ZFP36L1 (ZFP36 like 1 zinc finger CCCH-type)
- IFI44 (interferon induced protein 44)
- UBE2L6 (ubiquitin conjugating enzyme E2 L6)
- PSMB8 (proteasome 20S subunit beta 8)
- GBP1 (guanylate binding protein 1)
- RND3 (Rho family GTPase 3)
- PHLDA1 (pleckstrin homology like domain family A member 1)
- GBP3 (guanylate binding protein 3)
- STMN3 (stathmin 3)
- DUSP5 (dual specificity phosphatase 5)
- GBP2 (guanylate binding protein 2)
- HMOX1 (heme oxygenase 1)
- IFIT1B (interferon induced protein with tetratricopeptide repeats 1B)

Study: PMC7566571
